Organism: Sus scrofa
Source: Gene Ontology annotations
Aspect: biological process
Evidence codes: IEA electronic annotation

Genes annotated directly (1):
- MALSU1 (mitochondrial assembly of ribosomal large subunit 1): involved in, IEA

GO term: negative regulation of mitochondrial translation
Any process that stops, prevents, or reduces the frequency, rate or extent of the chemical reactions and pathways resulting in the formation of proteins by the translation of mRNA in a mitochondrion.
Identifier: GO:0070130
Synonyms: negative regulation of mitochondrial protein anabolism; negative regulation of mitochondrial protein biosynthesis; negative regulation of mitochondrial protein formation; negative regulation of mitochondrial protein synthesis
Parent terms: is a negative regulation of translation; is a regulation of mitochondrial translation
Regulates: negatively regulates mitochondrial translation
